Organism: Xenopus tropicalis
Source: Gene Ontology annotations
Aspect: biological process
Evidence codes: IEA electronic annotation

Genes annotated directly (1):
- st6galnac6 (ST6 (alpha-N-acetyl-neuraminyl-2,3-beta-galactosyl-1,3)-N-acetylgalactosaminide alpha-2,6-sialyltransferase 6): acts upstream of or within, IEA

Further genes annotated to more specific terms (17):
prf1, LOC105947920, LOC100493140, LOC100489487, zp2, izumo1.2, zpbp2, tmem81, LOC100492973, zp3, zp4.2, zp4, LOC100494768, zp3.2, LOC100493300, izumo1, LOC101732506

GO term: cell-cell recognition
Cell recognition between cells. May involve the formation of specialized cell junctions.
Identifier: GO:0009988
Parent terms: is a cell recognition
Child terms with annotated genes: immunological synapse formation (6); sperm-egg recognition (11)
